ZNF555 (zinc finger protein 555)
Homo sapiens, ChEA3 tissue library, retina

Content: genes co-expressed with the factor in samples of this tissue

Co-expressed genes (300):
TMEM170A, ZNF649, ZNF253, ZNF570, ZNF329, ZNF790, ZNF264, ZFP14, ZNF136, GOSR1, ARIH1, ZNF737, ZNF624, RGPD6, ZNF230, ZNF614, ZNF791, ZNF24, ZNF491, ZNF568, LRRC37B, PPM1D, ZNF626, WNK3, ZNF529,
STXBP4, ZNF181, SOCS7, DZIP3, DYRK1A, APPBP2, ZNF461, ZNF615, PIK3C3, RHOT1, ZNF418, ZNF573, ZNF433, ZNF880, ZNF780B, NRIP1, ZNF546, POLI, ZNF14, BRWD1, MED13, ZNF160, NLK, SMAD2, ZFP30,
TADA2A, TLK2, TAOK1, ZNF543, ZNF844, CTD-2245F17.3, ZNF382, EPB41L5, C17orf75, TSPAN31, ZNF569, RP11-437B10.1, ZNF606, CAPN7, ZNF709, KLHL28, ZNF841, ZNF776, AK9, ZNF536, JMY, ZNF549, TRAPPC8, KLHL24, TM2D3,
HACE1, AMY2B, ZNF763, HYCC2, SERINC1, HSDL1, ZNF594, BCLAF3, ZNF350, TARS3, ZNF226, LRRC37A3, ATE1, ZNF8, ZFP1, NEXMIF, RELCH, MYO9A, PIAS1, UBE3A, SLC12A6, TMEM220, PEX1, ZNF616, MINDY2,
ZNF534, DYNC2LI1, VPS54, PCMTD2, ZNF417, H3-3B, DENND4A, CLPX, ZBTB43, SUZ12P1, SPG11, LRIG2, LARGE1, ABCA5, TBC1D24, TTLL7, AC074141.3, PCCA, GAN, CHD2, LRRC49, UBR1, WBP2NL, FBXL20, LAMTOR3,
CLCN3, TCF4, FAM161A, DET1, ANKRD46, ZNF420, ZNF134, KDM4C, ARID4A, PJA2, ZNF334, ALDH6A1, PEX11A, ZNF283, MSI2, GDPD1, MATCAP2, CTD-2554C21.2, AKAP7, SCRN3, FBXL5, CEP95, SLC40A1, NFATC3, LRRC37A2,
MORC3, GPR137C, TMEM67, ZNF609, CDH7, PNMA8A, EFCAB13, TTC3, ANKRD12, COQ7, ZNF699, ATF7IP2, CBFA2T2, KDM5B, ZNF439, ELP2, ZNF567, LRRC28, ZBTB6, CECR2, MTMR3, STARD9, USP30, ZNF652, C18orf32,
NR1D2, ZNF441, TTBK2, BTBD8, SPATA7, ZNF254, CADM1, ZNF778, TMED8, ZMYM6, IGSF11, CARF, IFT172, CCDC66, ZNF397, SYNRG, CHD9, SCAND2P, TXNDC16, DRC3, PRPSAP2, MFSD8, CNTNAP4, PNPLA8, ZNF583,
ZNF587, PTPN13, WDR31, ATOSA, LRRC57, ZNF43, ZNF224, UBE2W, RMND5A, PPM1K, SECISBP2L, XIAP, AFTPH, ICA1L, RORA, ZNF577, CADM2, KLHL15, SEC62, STAG2, ZNF564, RNMT, ACOX1, PIK3R1, CLASP2,
LLNLF-187D8.1, ARHGAP12, RSBN1L, CCDC180, FSTL5, SETDB2, ZBTB11, ZDBF2, ZNF772, KDM6A, RSBN1, ZNF268, ZNF211, RRN3P1, ZNF234, MOSMO, SOX6, ELF2, ZNF708, AKTIP, ZNF540, N4BP2L2, RP11-255H23.2, PPM1A, DNAL1,
SBF2, ZNF780A, BBIP1, WDR7, RICTOR, ZNF287, ALG10B, FEM1B, ZNF558, AGO4, ESCO1, ZMYM5, CFAP43, KLHDC1, DDX25, TMX4, ZNF578, HERC1, HAPSTR1, RBSN, ZNF607, ZFP90, ZNF260, ARL5C, GPM6B,
EML5, ARPIN, MUPP, PAG1, CEP44, RAB39B, MAP4K3, EPCIP, RBM11, SECISBP2, ITSN1, QTMAN, ZNF548, CCDC126, SP4, METTL16, ZNF30, DOP1A, RCHY1, CHD6, ZNF227, TAPT1, DMXL2, ZFP3, ZNF132
